Sjogren's syndrome
Homo sapiens, Alliance of Genome Resources disease annotations

An autoimmune disease that involves attack of immune cells which destroy the exocrine glands that produce tears and saliva.

Identifier: DOID:12894
Synonyms: Sicca Syndrome; Sjogren Syndrome; Sjögren syndrome; xerodermosteosis
Parent terms: is a autoimmune disease of exocrine system; is a dry eye syndrome; is a rheumatoid arthritis; is a Xerostomia
Evidence codes: IAGP association of genotype and phenotype; IDA direct assay; IEA electronic annotation; IEP expression pattern

Associated genes (57):
- AIRE (autoimmune regulator): implicated via orthology, IEA based on Aire (Mmu)
- APOE (apolipoprotein E): implicated, IAGP PMID:15328426
- BDNF (brain derived neurotrophic factor): marker, IEP PMID:18830907
- BST2 (bone marrow stromal cell antigen 2): marker, IEP PMID:30249485
- CA1 (carbonic anhydrase 1): implicated, IDA PMID:12806141
- CA2 (carbonic anhydrase 2): implicated, IDA PMID:12806141; IDA PMID:15831920
- CAST (calpastatin): implicated, IDA PMID:15540513
- CCR5 (C-C motif chemokine receptor 5): implicated, IAGP PMID:12412204
- CCR7 (C-C motif chemokine receptor 7): implicated via orthology, IEA based on Ccr7 (Mmu)
- CD40LG (CD40 ligand): marker, IEP PMID:12472667
- CRP (C-reactive protein): marker, IEP PMID:2353152; IEP PMID:16013223
- CTLA4 (cytotoxic T-lymphocyte associated protein 4): implicated, IAGP PMID:16869018 | marker, IEP PMID:12528117
- CYP19A1 (cytochrome P450 family 19 subfamily A member 1): implicated via orthology, IEA based on Cyp19a1 (Mmu)
- CYP1A1 (cytochrome P450 family 1 subfamily A member 1): implicated, IAGP PMID:12590982
- E2F1 (E2F transcription factor 1): implicated via orthology, IEA based on E2f1 (Mmu)
- FAS (Fas cell surface death receptor): implicated via orthology, IEA based on Fas (Mmu) | marker, IEP PMID:9890678
- GDNF (glial cell derived neurotrophic factor): marker, IEP PMID:9853108
- HLA-DQA1 (major histocompatibility complex, class II, DQ alpha 1): implicated, IAGP PMID:11555411; IAGP PMID:21315052
- HLA-DQB1 (major histocompatibility complex, class II, DQ beta 1): implicated, IAGP PMID:21315052; IAGP PMID:17489060; IAGP PMID:8468491
- HLA-DRB1 (major histocompatibility complex, class II, DR beta 1): implicated, IAGP PMID:11555411
- HMOX1 (heme oxygenase 1): marker via orthology, IEA based on Hmox1 (Rno)
- HNRNPH1 (heterogeneous nuclear ribonucleoprotein H1): implicated, IDA PMID:19264855
- ICAM1 (intercellular adhesion molecule 1): marker, IEP PMID:11359451
- ID3 (inhibitor of DNA binding 3): implicated via orthology, IEA based on Id3 (Mmu)
- IFNG (interferon gamma): marker, IEP PMID:28421993
- IL10 (interleukin 10): implicated, IAGP PMID:12233881
- IL13 (interleukin 13): marker, IEP PMID:12051401
- IL18 (interleukin 18): marker, IEP PMID:23906036
- IL1RN (interleukin 1 receptor antagonist): implicated, IAGP PMID:9646842 | marker, IEP PMID:11527941
- IL2 (interleukin 2): implicated via orthology, IEA based on Il2 (Mmu)
- IL23R (interleukin 23 receptor): marker, IEP PMID:22262980
- IL2RA (interleukin 2 receptor subunit alpha): implicated via orthology, IEA based on Il2ra (Mmu)
- IL4 (interleukin 4): implicated via orthology, IEA based on Il4 (Mmu)
- IL6 (interleukin 6): marker, IEP PMID:11426023 | implicated, IAGP PMID:11426023
- LTA (lymphotoxin alpha): implicated, IAGP PMID:22294627 | marker, IEP PMID:20952683
- MAP3K14 (mitogen-activated protein kinase kinase kinase 14): implicated via orthology, IEA based on Map3k14 (Mmu)
- MMP3 (matrix metallopeptidase 3): marker, IEP PMID:19332626
- MMP9 (matrix metallopeptidase 9): implicated, IDA PMID:9923658 | marker, IEP PMID:15316122
- MUC16 (mucin 16, cell surface associated): marker, IEP PMID:19122828
- MUC19 (mucin 19, oligomeric (gene/pseudogene)): implicated via orthology, IEA based on Muc19 (Mmu) | marker, IEP PMID:18184611
- MUC5AC (mucin 5AC, oligomeric mucus/gel-forming): marker, IEP PMID:18184611
- NEFL (neurofilament light chain): marker, IEP PMID:32423153
- NFKBIA (NFKB inhibitor alpha): implicated via orthology, IEA based on Nfkbia (Mmu)
- PON1 (paraoxonase 1): marker, IEP PMID:20497955
- PTPN22 (protein tyrosine phosphatase non-receptor type 22): implicated, IAGP PMID:16163373
- REG1A (regenerating family member 1 alpha): marker, IEP PMID:19016805
- RORC (RAR related orphan receptor C): implicated via orthology, IEA based on Rorc (Mmu)
- SATB1 (SATB homeobox 1): implicated via orthology, IEA based on Satb1 (Mmu)
- SELP (selectin P): marker, IEP PMID:19832990
- ST14 (ST14 transmembrane serine protease matriptase): implicated via orthology, IEA based on St14 (Mmu)
- STAT4 (signal transducer and activator of transcription 4): implicated, IAGP PMID:20535138; IAGP PMID:18273036
- TGFB1 (transforming growth factor beta 1): implicated via orthology, IEA based on Tgfb1 (Mmu)
- THBS1 (thrombospondin 1): implicated via orthology, IEA based on Thbs1 (Mmu)
- TNF (tumor necrosis factor): marker via orthology, IEA based on Tnf (Rno) | implicated, IAGP PMID:22703762
- TNFSF13B (TNF superfamily member 13b): implicated via orthology, IEA based on Tnfsf13b (Mmu)
- TRAF3IP2 (TRAF3 interacting protein 2): implicated via orthology, IEA based on Traf3ip2 (Mmu)
- VIM (vimentin): implicated, IDA PMID:6352937

Shown not to apply (4):
- CCR5 : not implicated, IAGP PMID:23773920
- LTA : not implicated, IAGP PMID:22294627
- PTPN22 : not implicated, IAGP PMID:15933742
- STAT4 : not implicated, IAGP PMID:20360187
